Transcription factor: ZNF408 (zinc finger protein 408)
Species: Homo sapiens
Database: ChEA3 tissue library, muscle
Content: genes co-expressed with the factor in samples of this tissue

Co-expressed genes (300):
ZNF574, RBM42, INTS15, CHMP1A, DDX49, DOHH, SAC3D1, ZNHIT2, RPUSD1, ELOF1, TPRN, KIAA2013, ZFPL1, NFKBIL1, ZNF598, DDA1, SCO2, SIRT6, MED26, R3HDM4, ADPRS, TMEM222, EMC8, TSSC4, ESS2,
POLR2E, ZNF777, NELFB, TMEM115, SCAND1, FDX2, AAR2, COASY, WIPI2, MAP1S, CTU2, SSNA1, SCAMP3, HSPBP1, TRMT61A, UBE2J2, GMEB2, FBXL15, RFNG, DNLZ, SNAPC2, TPRA1, UBALD1, ACD, PUF60,
PIP4P1, B4GALT2, ZNF319, SLC39A3, LYPLA2, TSR3, C11orf68, HGH1, MRPL4, XKR8, ADAT3, YIPF3, RRP9, EXOSC4, RHOG, SURF2, TICAM1, TMUB1, GTF2F1, METTL26, ANKRD54, RNF187, GPAA1, TBC1D25, MUL1,
IKBKG, SUPT5H, C8orf82, TMEM81, FBRS, TARBP2, RELA, MRPL28, CLPTM1, TBL3, RALY, GPR137, AKAP17A, ZFAND2B, URM1, WDR18, ZNF581, SRRT, TAF6, PPP6R1, SLX9, METTL13, RABGGTA, FAM174C, VPS37C,
ZMYND19, ATAD3A, BCL2L12, MED16, MLST8, SDHAF1, MZT2B, GADD45GIP1, MED15, PIAS4, ABHD8, PKN1, SLC66A1, FLYWCH2, AGPAT1, MBD3, PAOX, ATP6V0C, NFKBIB, TOLLIP, ANTKMT, BORCS8-MEF2B, TMEM147, COMMD5, ALG3,
INTS5, YRDC, FBXL6, FAM53A, PEX16, FBXL12, LRRC14, MCAT, ZC3H3, SLC10A3, SCAF1, PEX14, MRPS12, CXXC1, SART1, TNIP2, EOLA2, MON1A, GPX1, SCYL1, SERTAD1, MLF2, KCTD5, BRMS1, PDRG1,
MAD2L2, RPS19BP1, TP53I13, GSK3A, MVB12A, CCDC12, FAM234A, FIZ1, CCDC137, SLC61A1, GPATCH3, LAMTOR1, C8orf33, NT5C, ZFYVE1, POLD2, CD2BP2, GIT1, TMEM250, MEPCE, UBTD1, SIRT7, CRTC2, FKBP8, MRPL49,
KPTN, SGTA, FARSA, NME3, ZNF707, BAD, AKT1S1, TFPT, TIMM22, NUBP2, BYSL, BLOC1S4, STX10, CCDC71, TMEM259, MPV17L2, GCC1, SMPD4, THAP8, MED29, CSNK1G2, PIGQ, RCE1, RAB11B, OTUD5,
C1orf122, DAXX, GNB2, NUCB1, FZR1, PSMC5, GRINA, AVPI1, OXLD1, INAFM1, CLPP, AAMP, ARL8A, REXO4, ABHD17A, RHBDD3, PAXX, PTDSS2, MIIP, CCDC106, GIPC1, GRWD1, ZFTRAF1, SRM, ZBTB45,
NCLN, JTB, AIP, GTF3C5, ARMC7, PEMT, ELK1, TMEM160, PHETA1, ZNF580, AXIN1, CIB1, JOSD2, RING1, SMIM29, SLC52A2, MRPS34, LMF2, PUSL1, ADISSP, UBE2I, RHBDD2, BSG, LONP1, MAP2K2,
ZDHHC12, OTUB1, PSKH1, CDC34, DNAJC30, GAS2L1, CCDC85B, CA5BP1, FAM50A, ZNF444, MAP1LC3A, TSPAN17, PRKRIP1, CD320, GLI4, DDT, TMED1, SELENOO, ENTREP3, B3GALT6, ARF5, FAU, DXO, CTDP1, YIF1A,
AGAP3, ZNF513, CHTF8, AGPAT2, CHMP4B, RAB35, ZNF282, USP20, SIGIRR, RPS6KA4, PGAP6, NSUN5, PPP1R11, YJU2B, VMA22, ZFYVE19, SZRD1, SLC75A1, SF3B4, TADA3, DCAF15, JAGN1, TIMM29, ASMTL, ARPC5L
